Organism: Homo sapiens
Source: ChEA3 tissue library, upper GI
Content: genes co-expressed with the factor in samples of this tissue

Co-expressed genes (300):
KRTAP5-4 NWD1 CTD-3066C23.1 RPA4 NXT1P1 GCM2 NDUFB4P1 RPL9P31 MYL12BP2 C14orf93 RP11-759F5.1 RP11-1109M24.7 TTC33 SLC25A39P1 RP11-1042B17.2 SUZ12P1 CTD-2521M24.4 DDO PAMR1 RP11-163G10.4 RP11-417L14.1 RPS3AP12 PIEZO2 MYO16 PTX3
ADAMTS5 GPATCH2 HACD4 EEF1A1P36 ZNF37BP SMCO1 RPL31P52 YWHAZP6 C6orf89 CNTN6 DLC1 CSTPP1 SLC14A2 SRFBP1 SFI1 RP11-697H10.1 HMGN1P14 RP11-111H13.1 MCF2L2 CTD-2542C24.2 COL11A1 VNN3P SLC35A3 F2R POSTN
ITGAX AC016577.1 FKBP9P1 RP11-457M11.6 RP11-484L7.1 NDUFA5P11 RP11-566K19.12 CEP43 RP3-455H14.1 CWC22 OSR1 PHETA2 INKA1 MYO15A RAMACL B3GAT2 ANGPTL2 TYW3 SENP7 CRB1 KLLN ESRRB RYR3 TBC1D29P SHQ1
GDPGP1 RP11-302I18.1 EFCAB11 ZNF397 RP11-156G14.6 RPL23AP43 NPIPB6 HEPACAM RPS3AP46 CPLX3 ASB8 RP11-154D6.2 AL365202.1 RP11-781E19.1 LRTM1 GPS2 NTNG1 NABP1 MOXD1 CDKL5 ADAMTS7P4 BET1 FAM43B VRK3 PDE4DIP
CHST12 MTND6P19 SLITRK2 PGBD1 ZCCHC8 EFR3B NSUN6 SULT1A1 GPR35 ZNF280B CTLA4 MSH3 PCDHB1 POTEE RP11-217O12.1 WDR83OS CACNA1A GMFB WNT2B GSTM5 GYG2P1 ENPP1 ZNF557 MEFV GPM6A
AC073333.1 RP11-93H10.1 COL19A1 RNMT HMGB1P32 ALDH1A2 SCYL3 RP13-93L13.2 H3P12 MMAB OR4C50P MAP10 IREB2 XKR3 PLCE1 BARX1 TMEM81 SSX9P CYP46A1 ZNF268 PRDM7 CNTLN MIMS1 RP11-179A10.2 ZNF682
AF111168.1 PTEN TRIM38 XRRA1 NOG EIF3LP3 TFPI RARRES2 SCIN VWDE ESCO2 RIC3 RPL32P26 CCR10 ALG6 HERC2P8 FADS3 OR7D2 AQP11 L2HGDH CDRT15P5 POTEC HSPA8P17 ZNF26 SPRYD4
IGBP1P4 TRIM41 PPM1N NF1P6 MEST CTCFL AC026248.1 GPR83 N4BP2L2 CATSPERB C15orf40 RP11-762H8.2 RP11-358L22.2 PUS7L ARSF AC006509.7 RNF6P1 RP11-229P13.2 HERC2P5 BTBD7P1 RP11-111M22.2 SLC22A25 RP11-163O19.10 FRK CHMP3
ZNG1E RPSAP67 ZNF414 MGAT2P1 C16orf54 UBBP1 NKX3-2 TNFRSF13C TMEM106B ADAM7 COL1A1 SLC2A4 TTC39C RPL12P35 SRP14 NKX3-1 SLC13A5 ADAMTS3 RP11-24B13.2 SLC35A5 ZNF541 RP11-115A15.4 SHOX PRCP GSTM3
GVINP2 RP11-347C12.9 BAP1 RP11-93O17.2 OR11A1 EYA1 RP5-994D16.11 OR52N4 VSTM1 MSR1 KLHL34 TMEM26 CALM1P2 HTN1 ARID3A CFAP69 PDE7B MIXL1 THUMPD1P1 RP11-115D7.3 RP11-66N5.2 ANKRD36B RP11-561N12.2 STAMBPL1 HTATSF1P1
FAM171B BEAN1 GAREM2 RP13-313G19.2 RPL23AP26 TOR1AIP2 NIFKP4 LPIN1 CATSPER2 SLC2A5 LCMT2 PLD5 ZBTB20 PARP15 SCD5 BICC1 COX7B GTF2IP13 NPS EIF3KP3 TIMP1 WDPCP RP11-77P16.1 SYCP2 FBXO15
TRABD2A RP11-64C12.7 SLX4 MINAR2 CYB5R5 CDH6 CCR6 SLC3A1 GNAI2P2 RP11-543P15.1 RPL13AP IMMP1LP3 RIC8B HINFP PRRG3 ABCC9 AF238380.8 ZNF7 BTN3A2 ZNF714 ADAM29 SLC30A7 PGBD4 MGAT4EP AC002429.5

Transcription factor: ZNF546 (zinc finger protein 546)
